Organism: Homo sapiens
Source: miEAA, miRPathDB WikiPathways mature

microRNAs (23):
- hsa-miR-199a-3p
- hsa-miR-6789-3p
- hsa-miR-7159-5p
- hsa-miR-204-5p
- hsa-miR-6816-3p
- hsa-miR-433-5p
- hsa-miR-181a-2-3p
- hsa-miR-139-5p
- hsa-miR-3169
- hsa-miR-8080
- hsa-miR-5590-5p
- hsa-miR-4774-3p
- hsa-miR-155-5p
- hsa-miR-490-5p
- hsa-miR-296-5p
- hsa-miR-7160-3p
- hsa-miR-6762-3p
- hsa-miR-205-5p
- hsa-miR-223-3p
- hsa-miR-6859-3p
- hsa-miR-5191
- hsa-miR-99b-5p
- hsa-miR-1179

microRNA set: Oxidative Stress
